myristoyltransferase activity
Xenopus laevis, Gene Ontology annotations

Catalysis of the transfer of a myristoyl (CH3-[CH2]12-CO-) group to an acceptor molecule.

Identifier: GO:0019107
Parent terms: is a acyltransferase activity, transferring groups other than amino-acyl groups
Child terms with annotated genes: glycylpeptide N-tetradecanoyltransferase activity (3); protein-cysteine S-myristoyltransferase activity (1); acetyl-CoA C-myristoyltransferase activity (4)
Aspect: molecular function
Evidence codes: IEA electronic annotation

Genes annotated directly (3):
- nmt1.L (N-myristoyltransferase 1 L homeolog): enables, IEA
- nmt2.L (N-myristoyltransferase 2 L homeolog): enables, IEA
- nmt2.S (N-myristoyltransferase 2 S homeolog): enables, IEA

Further genes annotated to more specific terms (5):
acaa1.L, hadhb.L, hadhb.S, scp2.L, zdhhc15.L
